# RVS161

Organism: Saccharomyces cerevisiae
Source: YeastEnrichr library PPI Hubs BioGRID 2018
Set type: interaction partners of the named gene

Genes (82):
- HHT1 (histone H3)
- APP1 (phosphatidate phosphatase APP1)
- SPT7 (SAGA histone acetyltransferase complex subunit SPT7)
- DHH1 (DExD/H-box ATP-dependent RNA helicase DHH1)
- KTI11 (Kti11p)
- PKH2 (serine/threonine protein kinase PKH2)
- CDC10 (septin CDC10)
- VAM6 (Vam6p)
- RAD33 (Rad33p)
- SSB2 (Hsp70 family ATPase SSB2)
- COA4 (Coa4p)
- SBP1 (Sbp1p)
- GYL1 (Gyl1p)
- SPT21 (Spt21p)
- HHT2 (histone H3)
- SGV1 (cyclin-dependent serine/threonine protein kinase SGV1)
- GIS2 (mRNA-binding translational activator GIS2)
- RVB1 (RuvB family ATP-dependent DNA helicase pontin)
- ZBTB7B
- YRA1 (RNA-binding protein YRA1)
- TYE7 (Tye7p)
- SAT4 (serine/threonine protein kinase SAT4)
- MKK2 (putative mitogen-activated protein kinase kinase MKK2)
- YBP2 (Ybp2p)
- SPT10 (Spt10p)
- PTC3 (type 2C protein phosphatase PTC3)
- ARC40 (Arc40p)
- RUD3 (Rud3p)
- SAW1 (DNA-binding protein SAW1)
- POR1 (porin POR1)
- TOR2 (phosphatidylinositol kinase-related protein kinase TOR2)
- URN1 (Urn1p)
- RPN11 (proteasome regulatory particle lid subunit RPN11)
- FCY1 (cytosine deaminase)
- NCP1 (NADPH--hemoprotein reductase)
- SSA1 (Hsp70 family ATPase SSA1)
- TOR1 (phosphatidylinositol kinase-related protein kinase TOR1)
- SRO9 (Sro9p)
- CPR7 (peptidylprolyl isomerase CPR7)
- RPB3 (DNA-directed RNA polymerase II core subunit RPB3)
- RRP5 (Rrp5p)
- AIM4 (Aim4p)
- RVB2 (RuvB family ATP-dependent DNA helicase reptin)
- ACF2 (endo-1,3(4)-beta-glucanase)
- VPS37B
- RAD23 (Rad23p)
- MGE1 (mitochondrial nucleotide exchange factor MGE1)
- HSP104 (chaperone ATPase HSP104)
- RXT2 (Rxt2p)
- CRM1 (exportin CRM1)
- RPL36B (60S ribosomal protein eL36 RPL36B)
- FUS2 (Fus2p)
- LAS17 (actin-binding protein LAS17)
- HHF2 (histone H4)
- ESP1 (separase)
- GFAP
- GDH3 (glutamate dehydrogenase (NADP(+)) GDH3)
- SLX8 (SUMO-targeted ubiquitin ligase complex subunit SLX8)
- GCN5 (histone acetyltransferase GCN5)
- SEC27 (coatomer subunit beta')
- TAF5 (chromatin modification protein)
- CRN1 (coronin)
- CDC14 (phosphoprotein phosphatase CDC14)
- AIM3 (Aim3p)
- GYP5 (GTPase-activating protein GYP5)
- RPL40A (ubiquitin-60S ribosomal protein eL40 RPL40A fusion protein)
- SXM1 (Sxm1p)
- YCR043C (uncharacterized protein)
- HHF1 (histone H4)
- BFR1 (Bfr1p)
- NAB2 (mRNA-binding protein NAB2)
- PIL1 (lipid-binding protein PIL1)
- HTA2 (histone H2A)
- MTF2 (Mtf2p)
- SF3B4
- CMR1 (Cmr1p)
- RVS167 (amphiphysin)
- RSP5 (NEDD4 family E3 ubiquitin-protein ligase)
- UBC
- HTA1 (histone H2A)
- SDD3 (Sdd3p)
- COX20 (Cox20p)
